# Human gammaherpesvirus 8 KCP (gene: ORF4)

Organism: Homo sapiens
Source: Enrichr library Virus-Host PPI P-HIPSTer 2020
Set type: human proteins that interact, or are predicted to interact, with a virus or viral protein
Resource: http://phipster.org/

Genes (69):
APOH, APP, ARHGEF4, ATM, B2M, BAG3, BRCA1, C1S, C3, C4BPA, CD46, CD55, CD8A, CDK2, CFB, CFH, CFHR3, CFHR4, CFHR5, CSMD1, CSMD2, CSMD3, CSNK2A1, DIAPH1, DTX3,
EGFR, EP300, EVL, EZR, FASLG, FBLN7, FMNL1, FN1, GRB2, GSK3B, KIR3DS1, LILRB1, LILRB2, MASP2, MEX3C, MSN, PFAS, PSMD4, SELE, SELL, SEZ6, SEZ6L, SFN, SQSTM1, SRC,
SRPK2, STAT1, STAT3, SUSD4, SVEP1, TP53, TPO, TRIB3, TUBB, VARS1, VCAM1, VCAN, WASF1, YWHAB, YWHAE, YWHAG, YWHAH, YWHAQ, YWHAZ
